# PMC7243914 F4

Organism: Homo sapiens
Source: Enrichr library PFOCR Pathways 2023
Set type: genes read from a pathway figure of a published paper
Resource: https://pfocr.wikipathways.org/

Genes (10):
- AK1 (adenylate kinase 1)
- IFNG (interferon gamma)
- IRAK1 (interleukin 1 receptor associated kinase 1)
- IRAK4 (interleukin 1 receptor associated kinase 4)
- MYD88 (MYD88 innate immune signal transduction adaptor)
- SHE (Src homology 2 domain containing E)
- STAT1 (signal transducer and activator of transcription 1)
- TLR9 (toll like receptor 9)
- TRAF6 (TNF receptor associated factor 6)
- TYK2 (tyrosine kinase 2)

Study: PMC7243914
